JURLMK1 HAEMATOPOIETIC AND LYMPHOID TISSUE
Homo sapiens, Enrichr library Cancer Cell Line Encyclopedia

Set type: genes highly expressed in a cancer cell line relative to other lines
Resource: https://portals.broadinstitute.org/ccle/home

Genes (214):
ACRBP, ACSM1, ADAMTS14, ADAMTS3, AGO4, AKAP19, ALAS2, ALOX12, ANK1, ANKFN1, APOC1, ASIC4, ATAD2, ATF5, ATP7B, ATXN2L, BCL2L11, BIN2, BMP6, BMX, BSDC1, C10orf88, C5AR2, C8orf76, CBFA2T3,
CCR4, CCRL2, CD69, CFAP161, CIB3, CISH, COL15A1, COL23A1, CPED1, CPXM2, CR1, CR1L, CSF2RB, CTNNBL1, CYP11A1, DCAF4L2, DEPDC4, DLK1, DLX1, DLX2, DOCK3, ENPP3, FAM30A, FAM91A1, FBXL13,
FBXO7, FCER1A, FOXB1, FOXD2-AS1, FSTL5, GAB2, GAB3, GATA1, GATA2, GBGT1, GFI1B, GMPR, GTF3C5, GTPBP2, H2BC3, H4C2, HBB, HBD, HDAC10, HDAC7, IL10, IL1B, IL2RA, IL40, INPP5B,
IRX1, ITGA2B, ITLN1, JAML, KCND1, KCNH2, KEL, KLF1, KLHL17, KLRF1, KRT2, LAIR1, LAT, LCP2, LEPR, LINC02693, LMO2, LOC100128071, LOC100129617, LOC100130992, LOC100505634, LOC100505702, LOC100506457, LOC100506597, LOC100507322,
LOC219731, LOC284804, LOC390940, LYL1, MAN2A2, MARF1, MATK, MEG3, MIR99AHG, MOB1B, MSS51, MTF1, MTHFR, MTSS1, MYO16, MYO1F, N4BP2L1, N4BP2L2-IT2, NDUFB9, NFE2, NPVF, NR5A2, NSMCE2, NTAQ1, NTRK3,
NUDT4, ODAD4, OGFOD2, OLAH, OPLAH, OR8G2P, OSCAR, PANX3, PDZD8, PECR, PHETA1, PIM1, PKD1, PLA2G6, PLCL1, PLXNA1, PPHLN1, PPP4R3C, PRG2, PRKCB, PRKCQ, PRPSAP1, PRR9, R3HDM4, RAMP3,
RBM46, RCOR1, RGS18, RHCE, RIPOR3, RNF139, RNF169, RNF208, RNF41, RRN3P2, SAMSN1, SCARNA17, SCN4A, SENP7, SGCG, SLC18A2, SLC22A23, SLC39A3, SLC6A19, SNORD114-3, SOS1, SOSTDC1, SPN, SRP19, STARD8,
STAT5A, STAT5B, STK40, STON2, STXBP5, SYN3, SYNE3, TAL1, TBPL1, TCF24, TFR2, TLR8-AS1, TM6SF1, TMEM163, TPSAB1, TRDN, TXLNA, TYW2, UBAC1, UBXN10, USP44, UTP11, UTY, VPS13D, WASHC5,
YARS1, YOD1, ZBTB11, ZBTB16, ZHX1, ZHX1-C8orf76, ZMYM6, ZNF175, ZNF222, ZNF333, ZNF34, ZNF419, ZNF451, ZNF805
